Organism: Homo sapiens
Source: Enrichr library MAGMA Drugs and Diseases
Set type: genes mapped to variants associated with a trait
Resource: https://github.com/nybell/drugsets/tree/main/DATA/GENESETS

Genes (26):
CYP1A1 CYP3A5 ATP4B PHOSPHO1 CXCL8 BAZ2B NPC1 ABCB1 NR1I2 RAB9A GSR MAPT EHMT2 ALOX15 TPSD1 KDM4E CYP3A4 CYP2D6 PLK1 RGS4 IL1B CYP2C19 NFE2L2 VDR CYP1A2
ATP4A

Set: Lansoprazole
